3-oxo-5-alpha-steroid 4-dehydrogenase activity
Canis lupus familiaris, Gene Ontology annotations

Catalysis of the reaction: a 3-oxo-5-alpha-steroid + acceptor = a 3-oxo-delta(4)-steroid + reduced acceptor.

Identifier: GO:0003865
Parent terms: is a steroid dehydrogenase activity, acting on the CH-CH group of donors
Child terms with annotated genes: 3-oxo-5-alpha-steroid 4-dehydrogenase (NADP+) activity (3)
Aspect: molecular function
Evidence codes: IBA biological aspect of ancestor; IEA electronic annotation

Genes annotated directly (3):
- SRD5A1 (steroid 5 alpha-reductase 1): enables, IEA; IBA
- SRD5A2 (steroid 5 alpha-reductase 2): enables, IEA; IBA
- SRD5A3 (steroid 5 alpha-reductase 3): enables, IEA
